GO term: actin polymerization-dependent cell motility
Species: Danio rerio
Database: Gene Ontology annotations
Description: A process involved in the controlled movement of a bacterial cell powered by the continuous polymerization of actin at one pole of the cell.
Identifier: GO:0070358
Synonyms: cell motility by actin tail formation
Parent terms: is a cell motility
Aspect: biological process
Evidence codes: IBA biological aspect of ancestor; ISS sequence or structural similarity

Genes annotated directly (2):
- enah (ENAH actin regulator): involved in, IBA
- jmy (junction mediating and regulatory protein, p53 cofactor): involved in, ISS
